Gene set: PMC6095912-41598 2018 29708 MOESM5 ESM.xlsx-Low Vs High Romero-Table S4 Diferentially Expressed Genes Between Tumors Down-Modualting N 24 Vs Up-Modulating N 24 miR-342-3p
Species: Homo sapiens
Database: Enrichr library Rummagene signatures
Study: PMC6095912
Set type: gene sets mined from supplementary tables of open-access papers
Resource: https://rummagene.com/

Labelled up (307):
APOO, BAIAP2L1, XPO5, CCNB1, SCAMP3, TNFRSF17, NES, CCL19, PODXL2, IGLL1, LTV1, GMFG, CD27, CDC123, NPY1R, SAMSN1, EPSTI1, SRGN, UBQLN4, CITED4, PTPRCAP, ZDHHC9, APOBEC3H, MS4A7, AIF1,
TRIP13, PNP, ARAP2, CD96, WRNIP1, EVI2B, C3AR1, EVL, IGSF6, SEPHS1, CCR2, PLOD1, ST8SIA4, DENND2D, SP140L, RAB8B, PGM1, SAMD9L, OR56B1, PYHIN1, KLRK1, AKAP1, GAPDH, LTB, MRPL37,
GBA1, RNASE6, MNDA, PRDM1, FAM171A1, CD3G, GLCCI1, GZMK, ILF2, SP110, ARHGAP15, SLFN12, MRPL24, CMKLR1, AP1M2, HLA-DQB2, STK17B, MS4A6E, GIMAP7, DHCR7, PTPN22, DHTKD1, ACAP1, HCLS1, NAXE,
HLA-DQB1, CDC34, SNAI1, CST7, NKG7, SVIL, JAK3, IKZF3, CD2, UQCRH, CD4, DOCK7, P2RY13, PLXNC1, DOCK8, ENO1, LY96, ABI3BP, JAK2, PDCD1LG2, LDOC1, EVI2A, IGLL5, KLRC4-KLRK1, RHOH,
SLC25A39, CLEC2D, CD69, SELPLG, GPR174, SLAMF6, IL10RA, SSRP1, LPCAT1, APOBEC3D, CUTA, FYB1, SLC16A1, CD79A, PIP4K2A, MET, TRAF3IP3, UQCRHL, SLC6A8, MX1, DOCK10, STEAP3, TRANK1, TENT5C, CD38,
ADAMDEC1, TUBG1, IL2RG, GIMAP8, HLA-DOA, CCT5, LPAR6, DOCK2, IL7R, ENPP2, LTBR, PLA2G2D, CD180, PTPRC, CD86, PCED1B, TTLL12, ANGPTL1, SLAMF7, TFAP2C, HCST, AKNA, P2RY10, FNBP1, GPR18,
NET1, MS4A1, JCHAIN, NUDT5, CYTIP, ANKRD44, PLK1, SPOCK2, SSR2, FAXC, PFKP, APOBEC3B, FHIP1A, DYNLRB1, FOXP4, RUVBL1, CXCL9, IRF4, EMB, CYLD, GIMAP4, GZMB, KCNA3, CCR1, SIDT1,
CCL5, INTS3, RESF1, FCMR, CD48, HLA-DMB, PTGER4, PRKDC, PGK1, GPR183, CD52, XBP1, ADD3, PFDN2, TAGAP, CSF2RB, ITGA4, JAML, MPEG1, HSPA1A, TPI1, TCF4, P2RY14, DDA1, DOCK11,
CD84, F2RL2, CD3E, CTSS, ICOS, ZEB2, HK2, IKZF1, GTPBP4, ELAVL1, STAP1, SMAP2, PLXNA3, PRKCSH, INPP5D, CCL4, IRF8, PECAM1, CCL4L2, BIN2, CD53, KLRB1, NFATC2, CCL4L1, NUF2,
CD37, RIPOR2, BIRC3, CASP1, PITRM1, CD6, GPR65, ARPC1A, RAC2, SP140, ADAM28, RAVER2, RSU1, MDH2, LARP4B, TFEC, PAG1, HACD1, AOAH, SYT7, PRKCB, EAF2, RASSF5, TMEM54, GZMH,
SP100, PLEK, KIF2C, FGL2, TNFRSF12A, SEL1L3, GZMA, NCKAP1L, CST3, MCM10, STAM, TUBB2A, SLFN12L, IFNG, WIPF1, APOBEC3F, UBE2S, PTGDS, CCDC69, GIMAP5, ITGAL, CDC20, CDC42SE2, PARP8, GRHL1,
PIK3CG, MZB1, MS4A6A, SMG5, CD22, ABCA6, MYCBP2, LCP2, ACTL6A, HSD17B10, ATP8A1, AURKB, SASH3, SELL, CTLA4, LAX1, PARD3, TAGLN2, CXCL13, TSTD1, CIART, APOBEC3G, SLAMF8, FARSB, LYZ,
ITM2A, MX2, GPI, PRMT5, HSPA1B, YIPF2, CD3D
